sulpiride
Homo sapiens, DSigDB

Evidence: PubChem bioassay activity

Targets (2):
- DRD3 (dopamine receptor D3)
- KCNH2 (potassium voltage-gated channel subfamily H member 2): Potency 10.0 uM
